Transcription factor: Klf2 (Kruppel-like transcription factor 2 (lung))
Species: Mus musculus
Database: TransmiR v3, literature

Activated microRNAs (1):
- mmu-mir-150: PMID 25248747
